Pathway: telmisartan pharmacodynamics pathway
Species: Rattus norvegicus
Database: Rat Genome Database Pathway Ontology annotations
Description: The pathway of telmisartan-target interaction and of the biochemical or physiological responses to drug. The drug is an antagonist of the angiotensin II receptor type 1. Genetic variations can cause differences in the response of the organism to the drug.
Identifier: PW:0001798
Parent terms: is a telmisartan drug pathway
Evidence codes: ISO sequence orthology

Genes annotated directly: ISO from SMPDB (4):
- Agt (angiotensinogen)
- Agtr1a (angiotensin II receptor, type 1a)
- Ren (renin)
- Ace (angiotensin I converting enzyme)
